# dolichol phosphate mannose biosynthetic process

Organism: Bos taurus
Source: Gene Ontology annotations
Aspect: biological process
Evidence codes: IEA electronic annotation; ISS sequence or structural similarity

The chemical reactions and pathways resulting in the formation of dolichol phosphate mannose.

Genes annotated directly (3):
- DPM1 (dolichyl-phosphate mannosyltransferase subunit 1, catalytic): involved in, IEA; ISS
- DPM2 (dolichyl-phosphate mannosyltransferase subunit 2, regulatory): involved in, IEA
- DPM3 (dolichyl-phosphate mannosyltransferase subunit 3, regulatory): involved in, IEA

Identifier: GO:0180047
Synonyms: Dol-P-Man biosynthesis; dolichol phosphate mannose biosynthesis; dolichol-P-mannose biosynthesis
Parent terms: is a phospholipid biosynthetic process; is a glycolipid biosynthetic process; is a terpenoid biosynthetic process
